Disease: Holoprosencephaly 14
Species: Rattus norvegicus
Database: Rat Genome Database disease ontology annotations
Description: An autosomal recessive condition characterized by severe developmental delay secondary to brain malformations within the holoprosencephaly spectrum. Caused by homozygous mutation in PLCH1 gene on chromosome 3q25.
Identifier: DOID:9001056
Synonyms: HPE14
Parent terms: is a holoprosencephaly
Evidence codes: ISO sequence orthology

Genes annotated directly (1):
- Plch1 (phospholipase C, eta 1): ISO from OMIM; ISO from ClinVar PMID:25741868
